GO term: regulation of protein metabolic process
Species: Sus scrofa
Database: Gene Ontology annotations
Description: Any process that modulates the frequency, rate or extent of the chemical reactions and pathways involving a protein.
Identifier: GO:0051246
Synonyms: regulation of protein metabolism
Parent terms: is a regulation of macromolecule metabolic process; is a regulation of primary metabolic process
Regulates: regulates protein metabolic process
Child terms with annotated genes: regulation of translation (211); regulation of proteolysis (73); regulation of protein modification process (140); regulation of granulocyte macrophage colony-stimulating factor production (9); regulation of hepatocyte growth factor production (1); regulation of lymphotoxin A production (1); regulation of protein catabolic process (241); regulation of hemoglobin biosynthetic process (3); regulation of lipoprotein metabolic process (3); positive regulation of protein metabolic process (319); negative regulation of protein metabolic process (255); regulation of angiotensin metabolic process (1); regulation of amyloid precursor protein catabolic process (23); regulation of glycoprotein metabolic process (22); regulation of protein maturation (25); regulation of amyloid fibril formation (9)
Aspect: biological process
Further genes annotated only to more specific terms: 649
Evidence codes: IEA electronic annotation

Genes annotated directly: involved in, IEA (17):
APOE, APP, BAK1, BANK1, CDK5RAP1, CUL4A, DNAJC1, EIF2AK4, PINK1, PM20D2, PML, PPP1R15A, PPP1R15B, SNX12, TARBP2, TRIB1, VPS35
